Disease: craniofacial dysmorphism, skeletal anomalies, and impaired intellectual development syndrome 1
Species: Rattus norvegicus
Database: Rat Genome Database disease ontology annotations
Description: A craniofacial dysmorphism, skeletal anomalies, and mental retardation syndrome that is characterized by cranial involvement with macrocrania at birth, brachycephaly, anomalies of middle fossa structures including hypoplasia of corpus callosum, enlargement of septum pellucidum, and dilated lateral ventricles, as well as cortical atrophy and hypodensity of the gray matter and that has material basis in homozygous mutation in the TMCO1 gene on chromosome 1q24.
Identifier: DOID:0081124
Synonyms: CFSMR1; CRANIOFACIAL DYSMORPHISM, SKELETAL ANOMALIES, AND IMPAIRED INTELLECTUAL DEVELOPMENT 1
Parent terms: is a autosomal recessive disease; is a craniofacial dysmorphism, skeletal anomalies, and mental retardation syndrome
Evidence codes: ISO sequence orthology

Genes annotated directly (1):
- Tmco1 (transmembrane and coiled-coil domains 1): ISO from OMIM
